Organism: Homo sapiens
Source: Enrichr library Virus-Host PPI P-HIPSTer 2020
Set type: human proteins that interact, or are predicted to interact, with a virus or viral protein
Resource: http://phipster.org/

Genes (96):
APP, ARHGAP32, ARHGEF4, ATM, B2M, BAG3, BRCA1, CBX1, CBX3, CBX5, CBX8, CCL1, CCL11, CCL13, CCL14, CCL15, CCL16, CCL17, CCL18, CCL19, CCL2, CCL22, CCL23, CCL24, CCL25,
CCL26, CCL27, CCL28, CCL3, CCL3L1, CCL4, CCL4L1, CCL5, CCL7, CCL8, CD2AP, CD4, CD8A, CDK2, CSNK2A1, CX3CL1, CXCL1, CXCL12, CXCL13, CXCL2, CXCL3, CXCL5, CXCL6, CXCL8, CXCL9,
EGFR, ELAVL1, EP300, EZR, FN1, GRB2, GSK3B, HSP90AA1, HSPA5, ITGA4, KIR3DS1, LILRB1, LILRB2, MSN, NPM1, PF4, PF4V1, PFAS, PPBP, PSMD4, PTGES3, SFN, SQSTM1, SRC, STAT1,
STAT3, SUMO1, SUMO2, TP53, TUBA1A, TUBA1B, TUBA1C, TUBA3C, TUBA4A, UBC, UBD, VARS1, VCAM1, VSTM2B, XCL2, YWHAB, YWHAE, YWHAG, YWHAH, YWHAQ, YWHAZ

Gene set: Cercopithecine betaherpesvirus 5 chemokine vCXCL10 (gene: UL146G)
